Relations of Homo sapiens TPM4 in curated interaction databases, through Pathway Commons

TPM4 interacts with ACSL1 (BioGRID) [PMID 35831314]; ACTB (IntAct/BioGRID) [PMID 26496610]; ACTN1 (BioGRID) [PMID 26344197]; ACTN2 (BioGRID) [PMID 26344197]; ACTN4 (BioGRID) [PMID 26344197]; ADD1 (IntAct/BioGRID) [PMID 26496610]; AKT1 (IntAct/BioGRID) [PMID 20856200]; AKT3 (IntAct/BioGRID) [PMID 30833792]; ALAD (BioGRID) [PMID 33961781]; ANAPC10 (HPRD) [PMID 15456888]; ANLN (IntAct/BioGRID) [PMID 26496610, 31586073]; APEX1 (BioGRID) [PMID 28986522]; AR (BioGRID) [PMID 32814769]; ARRB1 (IntAct/BioGRID) [PMID 17620599]; ATF2 (IntAct/BioGRID) [PMID 22304920]; ATF3 (IntAct/BioGRID) [PMID 30833792]; ATG16L1 (BioGRID) [PMID 30196744]; ATP1A1 (BioGRID) [PMID 26344197]; ATP5PB (BioGRID) [PMID 26344197]; AURKB (BioGRID) [PMID 31586073]; BAG5 (BioGRID) [PMID 32850835]; BAP1 (BioGRID) [PMID 35446349]; BMI1 (IntAct) [PMID 34316702]; BTF3 (BioGRID) [PMID 33644029]; CALM1 (BioGRID) [PMID 35831314].
TPM4 interacts with CALM2 (BioGRID) [PMID 35831314]; CALM3 (BioGRID) [PMID 35831314]; CAP1 (BioGRID) [PMID 22863883]; CAPN2 (BioGRID) [PMID 35831314]; CAPZA2 (IntAct/BioGRID) [PMID 26496610]; CAPZB (BioGRID) [PMID 35271311]; CAVIN3 (BioGRID) [PMID 22939629]; CCNF (BioGRID) [PMID 33729478]; CDC25C (IntAct/BioGRID) [PMID 28330616]; CDH2 (BioGRID) [PMID 22939629]; CDK2 (IntAct/BioGRID) [PMID 21319273, 26496610]; CDK7 (BioGRID) [PMID 36042349]; CDK9 (BioGRID) [PMID 26209609]; CENPE (BioGRID) [PMID 26344197]; CEP63 (IntAct) [PMID 35709258]; CFAP97 (IntAct/BioGRID) [PMID 26496610]; CFTR (IntAct/BioGRID) [PMID 26618866, 29924966, 36012204]; CHMP4C (BioGRID) [PMID 31586073]; CIT (BioGRID) [PMID 31586073]; CKB (BioGRID) [PMID 26344197]; CLEC4D (BioGRID) [PMID 34709727]; CLEC4E (BioGRID) [PMID 34709727]; COPS5 (BioGRID) [PMID 31950832]; CORO1C (BioGRID) [PMID 22939629]; COX4I1 (IntAct/BioGRID) [PMID 26344197, 29568061].
TPM4 interacts with COX5A (BioGRID) [PMID 26344197]; CTBP1 (IntAct) [PMID 31041561]; CTSB (BioGRID) [PMID 34709727]; CTSL (BioGRID) [PMID 34709727]; CTSS (BioGRID) [PMID 34709727]; CUL7 (BioGRID) [PMID 31343991]; DBN1 (BioGRID) [PMID 22939629]; DCTN2 (BioGRID) [PMID 22939629]; DDX24 (BioGRID) [PMID 35864588]; DISC1 (IntAct/BioGRID) [PMID 29961565]; DLST (IntAct/BioGRID) [PMID 29128334]; DPP4 (BioGRID) [PMID 34709727]; DST (IntAct) [PMID 26496610]; DUSP12 (IntAct/BioGRID) [PMID 28330616]; DUSP19 (IntAct/BioGRID) [PMID 28330616]; DUSP21 (IntAct/BioGRID) [PMID 28330616]; DUSP7 (IntAct/BioGRID) [PMID 28330616]; DYRK1A (BioGRID) [PMID 30979931]; DYRK3 (IntAct/BioGRID) [PMID 32707033]; ECT2 (BioGRID) [PMID 31586073]; EFTUD2 (BioGRID) [PMID 28515276]; EGFR (BioGRID) [PMID 24797263]; ELK3 (IntAct/BioGRID) [PMID 35140242]; EP300 (BioGRID) [PMID 33742100]; ESR2 (IntAct/BioGRID) [PMID 21951318].
TPM4 interacts with EZH2 (BioGRID) [PMID 36517590]; FASN (BioGRID) [PMID 22863883]; FGD5 (BioGRID) [PMID 33762435]; FHIP1B (IntAct/BioGRID) [PMID 34882091]; FLNA (IntAct/BioGRID) [PMID 26496610]; FOLR1 (BioGRID) [PMID 34185411]; FOS (IntAct/BioGRID) [PMID 35140242]; FOXO1 (BioGRID) [PMID 36964488]; FURIN (BioGRID) [PMID 34709727]; G3BP1 (BioGRID) [PMID 22939629]; GATA4 (IntAct/BioGRID) [PMID 35140242]; GIT1 (BioGRID) [PMID 31868085]; HACD1 (IntAct/BioGRID) [PMID 28330616]; HDAC6 (BioGRID) [PMID 35676659]; HDAC8 (IntAct/BioGRID) [PMID 23752268]; HDGF (BioGRID) [PMID 35831314]; HK1 (IntAct/BioGRID) [PMID 29568061]; HMGB1 (BioGRID) [PMID 35831314]; HNRNPH1 (BioGRID) [PMID 26760575]; HNRNPK (BioGRID) [PMID 22939629]; HSPA8 (BioGRID) [PMID 32687490]; IFITM1 (BioGRID) [PMID 34709727]; IFITM3 (BioGRID) [PMID 34709727]; ILF2 (BioGRID) [PMID 22939629]; ILF3 (BioGRID) [PMID 22939629].
TPM4 interacts with ILKAP (IntAct/BioGRID) [PMID 28330616]; IQGAP1 (IntAct/BioGRID) [PMID 26496610]; IRF8 (IntAct/BioGRID) [PMID 35140242]; ISG15 (BioGRID) [PMID 33024031, 34599178]; JRK (IntAct/BioGRID) [PMID 32296183]; KIF20A (BioGRID) [PMID 31586073]; KLF10 (IntAct/BioGRID) [PMID 35140242]; KLF12 (IntAct/BioGRID) [PMID 35140242]; KLF3 (IntAct/BioGRID) [PMID 35140242]; KLF6 (IntAct/BioGRID) [PMID 35140242]; LANCL2 (BioGRID) [PMID 33961781]; LNX1 (IntAct/BioGRID) [PMID 25416956]; MAPRE1 (IntAct/BioGRID) [PMID 26496610]; MAPT (IntAct) [PMID 35063084]; MCM2 (BioGRID) [PMID 25963833]; METTL14 (IntAct/BioGRID) [PMID 29507755]; MFN2 (BioGRID) [PMID 32877691]; MRPL50 (BioGRID) [PMID 33961781]; MST1R (IntAct/BioGRID) [PMID 35384245]; MYC (IntAct/BioGRID) [PMID 35013218, 35140242]; MYH7B (BioGRID) [PMID 26344197]; MYH9 (IntAct/BioGRID) [PMID 22939629, 26496610]; MYO18A (IntAct/BioGRID) [PMID 26496610]; MYO19 (IntAct/BioGRID) [PMID 26496610]; NAA40 (BioGRID) [PMID 33916271].
TPM4 interacts with NDUFB10 (BioGRID) [PMID 26344197]; NKX2-5 (IntAct/BioGRID) [PMID 35140242]; NOD2 (BioGRID) [PMID 27812135]; NPC1 (BioGRID) [PMID 33144569]; NTRK1 (BioGRID) [PMID 25921289]; OPA1 (BioGRID) [PMID 32877691]; OSTF1 (BioGRID) [PMID 26344197]; PACSIN1 (IntAct/BioGRID) [PMID 20936779]; PAN2 (BioGRID) [PMID 23398456]; PCDH7 (BioGRID) [PMID 36762613]; PCMT1 (BioGRID) [PMID 22939629]; PDE4B (BioGRID) [PMID 34039624]; PDLIM7 (IntAct/BioGRID) [PMID 26496610]; PHPT1 (IntAct/BioGRID) [PMID 28330616]; PICK1 (IntAct/BioGRID) [PMID 32296183]; PIH1D1 (BioGRID) [PMID 28515276]; PIM3 (IntAct/BioGRID) [PMID 32707033]; PLEKHA4 (BioGRID) [PMID 31091453]; PPM1D (IntAct/BioGRID) [PMID 28330616]; PPM1M (IntAct/BioGRID) [PMID 28330616]; PPP1CB (IntAct/BioGRID) [PMID 26496610]; PPP1CC (IntAct/BioGRID) [PMID 26496610]; PPP1R3C (IntAct/BioGRID) [PMID 28330616]; PPP6C (IntAct/BioGRID) [PMID 28330616]; PPTC7 (IntAct/BioGRID) [PMID 28330616].
TPM4 interacts with PRKAG2 (IntAct/BioGRID) [PMID 32707033]; PRKN (BioGRID) [PMID 24244333]; PRNP (IntAct/BioGRID) [PMID 29791485, 36543142]; PSMA1 (BioGRID) [PMID 26344197, 35831314]; PSMA6 (BioGRID) [PMID 22939629, 35831314]; PSMB6 (BioGRID) [PMID 35831314]; PSMC2 (BioGRID) [PMID 22939629]; PSMD1 (BioGRID) [PMID 22939629]; PSMD2 (BioGRID) [PMID 22939629]; PTP4A3 (IntAct/BioGRID) [PMID 28330616]; PTPN2 (IntAct/BioGRID) [PMID 28330616]; PTPRCAP (IntAct/BioGRID) [PMID 28330616]; PYCARD (IntAct/BioGRID) [PMID 24407287]; RAB9A (IntAct/BioGRID) [PMID 29568061]; RABGAP1 (BioGRID) [PMID 35831314]; RAC1 (BioGRID) [PMID 31871319]; RAF1 (BioGRID) [PMID 36244648]; RHOBTB1 (BioGRID) [PMID 31871319]; RHOBTB2 (BioGRID) [PMID 31871319]; RHOD (BioGRID) [PMID 31871319]; RHOF (BioGRID) [PMID 31871319]; RHOG (IntAct) [PMID 33513601]; RHOH (BioGRID) [PMID 31871319]; RHOU (BioGRID) [PMID 31871319]; RHOV (BioGRID) [PMID 31871319].
TPM4 interacts with RIN3 (BioGRID) [PMID 32552912]; RND3 (BioGRID) [PMID 31871319]; RNF144A (BioGRID) [PMID 29212245]; RNF181 (BioGRID) [PMID 29511261]; SCARB2 (IntAct/BioGRID) [PMID 30833792]; SERPINH1 (BioGRID) [PMID 22939629]; SHTN1 (BioGRID) [PMID 22863883]; SIRT1 (BioGRID) [PMID 22863883]; SLC33A1 (IntAct/BioGRID) [PMID 26496610]; SMURF1 (BioGRID) [PMID 20804422, 34662580]; SNAPIN (IntAct/BioGRID) [PMID 32296183]; SNRNP70 (BioGRID) [PMID 22939629]; SOX5 (IntAct/BioGRID) [PMID 35140242]; SP1 (BioGRID) [PMID 22266860]; SRC (IntAct/BioGRID) [PMID 31980649]; SRSF2 (BioGRID) [PMID 22939629]; SRXN1 (BioGRID) [PMID 22939629]; STAT5B (IntAct/BioGRID) [PMID 35140242]; SULT1A1 (BioGRID) [PMID 22939629]; TAGLN (IntAct) [PMID 32774160]; TBCD (BioGRID) [PMID 26344197]; TCERG1 (BioGRID) [PMID 15456888]; TEAD1 (IntAct/BioGRID) [PMID 35140242]; TELO2 (BioGRID) [PMID 22939629]; TGOLN2 (BioGRID) [PMID 35696571].
TPM4 interacts with TLX1 (IntAct/BioGRID) [PMID 35140242]; TMOD1 (BioGRID) [PMID 34079125]; TMPO (BioGRID) [PMID 28902428]; TMPRSS2 (BioGRID) [PMID 34709727]; TNF (BioGRID) [PMID 27545878]; TOP3B (BioGRID) [PMID 34709727]; TP53 (BioGRID) [PMID 25144556]; TPM1 (IntAct/BioGRID) [PMID 22939629, 25416956, 26186194, 28514442, 33961781, 35831314]; TPM2 (BioGRID) [PMID 22939629, 33961781]; TPM3 (IntAct/BioGRID) [PMID 22939629, 32296183, 33961781]; TPM3P4 (BioGRID) [PMID 22939629]; TRIM24 (IntAct/BioGRID) [PMID 24981860]; TRIM26 (BioGRID) [PMID 33869196]; TRIM37 (BioGRID) [PMID 33194618]; TRIM67 (BioGRID) [PMID 36215168]; TRIP6 (BioGRID/HPRD) [PMID 11782456]; TXN2 (BioGRID) [PMID 22939629]; UBE2A (BioGRID) [PMID 28031328]; UCHL1 (BioGRID) [PMID 32120844]; UNK (BioGRID) [PMID 29395067]; USP11 (BioGRID) [PMID 36490346]; USP14 (BioGRID) [PMID 30425250]; USP7 (BioGRID) [PMID 36243803]; VMP1 (IntAct/BioGRID) [PMID 30833792]; VSX1 (IntAct/BioGRID) [PMID 35140242].
TPM4 interacts with WTAP (IntAct/BioGRID) [PMID 29507755]; ZBTB18 (IntAct) [PMID 35800763]; ZIC3 (IntAct/BioGRID) [PMID 35140242]; ZNF131 (BioGRID) [PMID 26841866]; ZNF585A (BioGRID) [PMID 26496610]; ZRANB1 (BioGRID) [PMID 35944360]; ZYX (BioGRID) [PMID 22939629].